UDP-alpha-D-glucose metabolic process
Canis lupus familiaris, Gene Ontology annotations

The chemical reactions and pathways involving UDP-alpha-D-glucose, a substance composed of alpha-D-glucose in glycosidic linkage with uridine diphosphate.

Identifier: GO:0006011
Synonyms: UDP-glucose metabolism
Parent terms: is a nucleotide-sugar metabolic process
Child terms with annotated genes: UDP-glucosylation (2)
Aspect: biological process
Evidence codes: IBA biological aspect of ancestor; IEA electronic annotation

Genes annotated directly (2):
- UGP2 (UDP-glucose pyrophosphorylase 2): involved in, IEA; IBA
- GALT (galactose-1-phosphate uridylyltransferase): involved in, IEA

Further genes annotated to more specific terms (2):
UGGT1, UGGT2
